Gene set: Autosomal dominant optic atrophy plus syndrome ORPHA:1215
Species: Homo sapiens
Database: Enrichr library Orphanet Augmented 2021
Set type: genes associated with a disease
Resource: http://www.orphadata.org/

Genes (101):
AHCTF1, ANAPC1, APPL1, AQR, ARFGEF2, ARL5A, ARPP19, ASCC3, ATE1, BCLAF1, BDP1, BTBD1, CAND1, CAPRIN1, CDC27, CHML, CKAP5, CLTC, COPS2, CSNK1G3, CUL5, DCLRE1A, DCUN1D1, DHX29, DLG1,
DNM1L, ECPAS, EPRS1, EXOC5, FANCM, FXR1, G3BP2, GFM1, GUF1, HBS1L, HECTD1, HLTF, IBTK, INTS2, IPO11, IPO7, KIAA1586, KTN1, LARP1B, LARP4, LRPPRC, MATR3, MIB1, MTREX, NAA15,
NCBP1, NDUFS1, NUDT21, OPA1, PANK3, PARG, PDS5A, POLR2B, PPP4R2, PPP6R3, PRMT3, PTPN11, QSER1, RAB3GAP2, RANBP2, RBM27, RC3H2, RIF1, SBNO1, SCYL2, SELENOI, SKIC3, SLC30A9, SMARCA5, SMARCAD1,
SMC2, SSX2IP, STAU2, STRN, TAF2, TASOR2, TNPO1, TOMM70, TRIP12, U2SURP, UBA6, UBE3A, UBQLN1, UBR3, UBR5, USP45, USP9X, WDR36, WRN, XPO1, XPO4, ZFR, ZMYM4, ZNF644, ZNF770,
ZZZ3
